Transcription factor: RORA (RAR related orphan receptor A)
Species: Homo sapiens
Database: ChEA3 tissue library, other lower GI
Content: genes co-expressed with the factor in samples of this tissue

Co-expressed genes (300):
ZBTB10, HIPK3, KANSL1L, NUFIP2, UBN2, ELK4, PIK3R1, RC3H2, ZBTB1, INPP4B, PRTG, MOB1B, CAPZA2, EFCAB13, UBE2W, LARP4, ATL3, PFN1P2, SAMD3, CEP44, RP11-474D14.2, ZNF441, DNAJB14, RASA2, MTCYBP14,
AASS, NFAT5, CBR4, DDX6, MFAP3, SHC4, MAP3K2, OGA, ARRDC3, KLRC1, PAQR3, RNF217, ZNF75D, DENND6A, NAALAD2, USP47, HELZ, KCNG3, RUFY3, KRR1P1, RP1-224A6.8, PDE6C, TMEM167A, NCOA3, KATNBL1,
IKZF5, NAA50, RAB21, EXOC8, MOB1A, EPS15, MAP4K3, ALG10B, TDRD6, TC2N, HTRA4, FCF1P8, SLK, ZNF28, ZNF736, SOAT1, UHMK1, RANBP3L, TAS2R20, RBM12B, NPIPB9, RANBP6, RP5-1049G16.4, FHIP2A, CTD-2062A1.2,
ZNF17, ADSS2, ERI1, RPS6KB1, KATNAL1, ZNF721, RP11-192M23.1, GPCPD1, MTMR7, TMF1, ZNF841, ZFYVE16, MINDY3, RSPRY1, TM4SF18, ZNF655, ANGEL2, CHSY3, VNN3P, APPBP2, USP9YP21, KLF8, CLK4, RNF152, RAPH1,
TBC1D15, ADAM10, RP11-153M7.3, KLHL9, WHAMMP2, HNRNPU, CHIC1, CAPRIN1, RAB11FIP2, ZNF107, SESTD1, SLC33A1, TRIM23, SNX14, SNX16, MOSMO, PHC3, IL1R1, CHORDC1, SLC35A5, SLC38A2, LONRF1, WDR89, TRNT1, MYSM1,
RP1-315G1.1, GCSAML, DDI2, PPM1B, GNPTAB, RP11-488L18.4, ZBTB11, ZNF37A, BTBD3, ZBTB44, ZNF41, N4BP2L2, FNTA, ZNF782, B3GNT2, FBXL3, RANBP2, FCHO2, HYCC2, ZNF140, MIER1, ASB4, SNTB2, AASDHPPT, ZFP28,
ZNF37BP, GALNT13, ATP2C1, CEPT1, BRAF, TAS2R14, ZNF248, IBTK, YOD1, RASA1, DELEC1, RP11-536L3.4, WDR35, GGNBP1, OSGIN2, SLC30A7, SPCS3, C9orf72, ARPP19, WASHC4, VCPIP1, USP45, LTN1, ZNF519, TUBE1,
PAN3, MAP4K5, RABGGTB, CHD1, ZEB1, GNAI1, ZNF654, AACSP1, PIK3CA, LRRC70, NUP58, LEPR, ZNF780B, DIS3, NAPB, NRBF2P5, SPATA31G1, HSPE1P26, LYSMD3, PCDHB12, TRAM1, KLHL42, PURB, MTAP, UBA6,
CATSPERE, ZFAND5, ZNF699, CALM2P2, CDH12P2, ETNK1, RAB18, ATXN7, KLRC2, AMD1, INO80D, ITCH, RP11-64D22.1, RP11-686D22.10, SMC6, XBP1P1, RUFY2, RC3H1, SLC36A4, RP11-537E18.1, PTPN11, TRIQK, TLCD4-RWDD3, USPL1, CCDC117,
PLCL1, NLGN4X, TEX35, GPR174, MKLN1, ZNF493, RAB28, MIS12, IL6ST, CLIC2, TAB3, PCMTD1, MFN1, CEP85L, PGGT1B, AGO4, UHRF2, SCAF11, NCK1, PRKAR1A, CCNYL2, UBE2Q2, PRKAA1, TAF1A, WDR5B,
SPAG9, MARCHF7, STAM2, CLOCK, ZNF217, CTC-493P15.2, PIK3C3, DPY19L2P1, CHUK, PTAR1, GOLT1B, TRMT5, KLHL2, FAM114A2, MED13, JMY, AKAP11, ZNF33A, POLI, RP11-219A15.1, RNF138, NUDT13, TRAK2, TMED8, CLEC12A,
SLC2A3P2, BROX, ZNF25, SLC19A2, DEFB122, CARNMT1, B4GALNT2, SERINC5, TP53INP1, DMTF1, POGLUT1, CTD-2331H12.5, SOCS4, C10orf88, RNF19A, VEZT, CLK1, ZNF700, IGIP, CREB1, ZPBP2, PCMTD2, PIGN, MON2, PTPN12
